Organism: Homo sapiens
Source: Gene Ontology annotations
Aspect: molecular function
Evidence codes: IMP mutant phenotype

Genes annotated directly (1):
- MUS81: enables, IMP PMID:19595721

GO term: 3'-flap endonuclease activity
Catalysis of the cleavage of a 3' flap structure in DNA, but not other DNA structures; processes the 3' ends of Okazaki fragments in lagging strand DNA synthesis.
Identifier: GO:0048257
Synonyms: 3' flap endonuclease activity
Parent terms: is a DNA endonuclease activity, producing 3'-phosphomonoesters; is a flap endonuclease activity
